cellular response to metal ion (GO:0071248)
Caenorhabditis elegans, WormEnrichr library GO Biological Process AutoRIF Predicted zscore

Set type: genes predicted for the term from their co-expression with genes already linked to it

Genes (200):
abts-3 acy-2 aex-3 aexr-3 amt-3 apt-9 arcp-1 arrd-6 bug-1 C03H5.6 C29H12.6 C34B4.3 cab-1 cah-2 cal-4 cdka-1 ceh-24 cest-19 cfi-1 cha-1 che-12 che-2 che-7 cho-1 ckk-1
ckr-2 clh-2 cls-3 cmk-1 cpna-5 daf-19 daf-37 daf-5 dgk-1 dgk-3 dgk-5 DH11.5 dmsr-1 dmsr-8 dop-1 dop-2 dop-5 dop-6 eat-4 egl-2 egl-21 exp-2 F10E7.9 F19C6.3 F20A1.4
F20D6.8 F21D12.3 F28E10.1 F32B5.7 F53C3.5 F54C9.7 F54G2.1 F57C7.4 flp-1 fmil-1 frm-8 frpr-9 gar-2 gbb-1 gbb-2 glb-24 glb-25 glc-3 glr-1 glr-5 gpa-7 gpcp-1 gpr-158 H10D18.1 H10E21.5
ida-1 ilcr-1 irld-2 jip-1 jnk-1 K02F2.5 K05F1.6 K09F5.6 kcnl-1 kcnl-3 kvs-2 kvs-3 lad-2 lgc-39 lgc-4 lgc-56 lgc-58 lge-1 lim-4 lin-14 lin-59 lron-5 M03C11.1 madd-4 mapk-15
marc-5 mec-4 mfsd-6 mgl-3 mpz-1 nca-2 ncx-4 nep-11 nhr-157 nlr-1 npr-16 npr-18 npr-2 npr-3 npr-7 nrsn-1 nrx-1 nssp-70 olrn-1 pde-1 pde-3 pde-4 pdfr-1 pghm-1 plc-1
pll-1 plx-2 prhg-1 ptl-1 ptp-3 qui-1 R02D5.6 R10F2.5 R13H7.2 rab-3 rbf-1 rga-6 rgs-6 rimb-1 sad-1 sbt-1 scd-2 seb-3 ser-2 shk-1 shl-1 shw-1 sipa-1 slo-1 snt-4
sol-1 sre-23 srsy-2 ssr-2 sta-1 sul-2 syd-1 syg-1 T13A10.2 T27A10.2 T28D6.5 tag-180 tba-5 tbc-16 tbc-18 tbc-8 tmem-132 trk-1 trp-2 twk-17 twk-2 tyra-3 ubc-17 unc-10 unc-103
unc-104 unc-13 unc-14 unc-18 unc-2 unc-25 unc-31 unc-36 unc-41 unc-7 unc-73 unc-79 unc-80 unc-86 unc-9 VM106R.1 Y106G6G.2 Y43F8C.3 Y54G2A.26 Y64G10A.7 Y73F8A.5 Y9C2UA.1 ZC581.9 ZK1307.7 ZK721.3
